EPHA10 (EPH receptor A10)
Homo sapiens, KEA3, prePPI library

Content: binding partners predicted by PrePPI

Interacting proteins (450):
SPTBN5, STK32C, POU5F2, EPHB2, IKBKE, TYRO3, STK3, CDK18, RPS6KC1, PAK5, PKN1, IGKV1D-12, MAP3K4, AR, LIMK1, TIE1, AKT2, DYRK1B, PAX1, PWWP2B, CSNK2A3, NKX3-1, GRB7, PRKY, DDHD2,
PRKAA1, DIPK2B, NPR1, AXL, EGFR, RPS6KA4, MAP3K8, AJAP1, MAPK3, EFNB3, CNKSR3, PLEKHA7, HDGFL1, PSMD4, CDK5R2, ESPN, PRKACB, EPHA7, EPHB1, ABL2, BMX, CSNK1E, CSNK2A1, CDK1, ALK,
DIPK1C, CD8B, CASK, CNKSR1, NKX2-6, EPHA5, TTBK1, DCLK2, BANP, FES, MAP3K5, NEK5, DCLK1, MSX1, ROCK1, KDR, MST1R, USH1G, SAMD11, NEK8, SRMS, DDR1, BMPR1B, GSK3B, TEK,
SIK2, DAPK2, AKT3, PRAG1, STK11, SGK2, CAMK2A, CLK3, ARRB2, SBK1, EPHA10, SAMD10, WNK2, PDPK2P, HNF4A, CAMKK2, JAK3, PTK2, PIM3, FLT3, NIM1K, SAMD14, RPS6KA3, PLS3, IGKV2-30,
SIK1, C1QTNF12, FGF3, ESR1, MUSK, SAMD5, PRKD2, FGR, SRPK2, CSNK1A1L, BMPR2, CACNA1A, STK32B, MAP2K7, BRSK2, MAPK11, EPHB4, ASZ1, TGFBR1, MAP3K3, AURKA, PTK7, ITK, TRAF2, PDIK1L,
HSPA4, IGKV4-1, EPHA4, IGKV1-17, RELA, STAT3, ABHD1, NTRK2, JAK1, TTBK2, DAPK3, GAREM2, PDPK1, PTK2B, MAPK15, LYN, MYLK3, NHERF4, ANKRD24, ACVR2A, MAPK8IP2, KSR1, ACVR1C, ABL1, FGFR4,
MAPK1, MAPKAPK2, EPHA3, C2CD4C, MAST2, DIPK1B, ABI1, HAPLN2, SHC1, PKN3, CD8A, HCK, ROR1, STK25, GRK1, TP73, CDK11B, SRC, MATK, FGF4, MOS, ERBB2, PAK4, TNK2, MAST4,
DHH, PRKD1, GRB10, NRTN, PPFIA2, PLK5, RIOK3, KIT, ARTN, CSNK1G1, GSK3A, FGFR2, NPAS4, MAP3K14, LCK, C1QTNF4, RAF1, KALRN, INPPL1, IL31RA, IGKV1-5, SCYL3, CD4, FRMPD4, MERTK,
ANKRD33, MAP3K19, TXK, MAPK8, SH2D6, MAPK14, MAP3K9, RET, GRK5, GHSR, SAMD1, CDK4, RAD21L1, CAMKK1, MYO3B, CDKL3, EPHA1, PRKCG, EFNA2, YES1, CBL, EPHB3, KAZN, MYLK2, MAP3K20,
ROS1, IGKV2D-28, PAK1, NKX6-3, DSTYK, COBL, MAPKAPK5, EPHA2, MAP4K3, LTK, FNDC7, GSG1L, PRKCE, FNDC5, KISS1R, TSSK6, ROR2, KSR2, CTNNB1, RIMBP3, FRMPD1, GRB2, CSK, CDK9, ARHGAP23,
SCYL1, MAP3K10, CSNK1G2, JAK2, IRAK4, PAK6, ESPNL, STAT5B, PTPN1, FHL3, CDK2, DYRK3, ATM, EFNA1, PKMYT1, EFNA5, FNDC4, NCK1, HIPK4, NRBP2, SHH, PTEN, MAP2K2, CIT, BAIAP2,
SGK3, FGFR1, IGLV3-27, PDGFRA, LMTK1, ERN2, MAP3K11, HIPK3, MAP3K7, TRIB1, PSKH2, AMHR2, STK38, CDKL2, MAK, PRKCZ, KDM6B, IGF1R, IGKV3-20, BSN, CCNP, GUCY2D, FRMD4B, BUB1, ACVR1,
IGDCC4, MET, AAK1, IGKV3-11, SH2B2, ITGB3, NCK2, PTK6, NEK9, NTRK3, ERBB4, TEX14, CDC42BPG, HAPLN4, BCAR1, VRK3, FAM43B, BANF2, NOXA1, LRRK2, ANKS4B, MAP3K13, ZAP70, SPEG, DOK7,
AKT1, RND2, TNK1, BTK, MAP4K5, TFCP2, MAPK12, PRKACG, MXRA8, CCND1, CAMK2G, PDGFRB, RYK, STKLD1, PRKAR1B, PNCK, PTPRT, NEK3, ANKFN1, CACNA2D2, MAP4K1, BRAF, ZEB2, SOCS1, FYN,
SRPK3, PRKCB, STAT1, EPHB6, CDK15, IGKV1-39, APP, FRK, PRKCA, TSSK1B, BLK, WNK3, CDK5, PKDCC, NEK10, MAST1, MYLK, FGFR3, FN1, CDK13, PTPN5, LMTK3, EP300, DIPK1A, CDK5R1,
PRKACA, DVL1, CDK6, PAK6-AS1, CAMK1, MINK1, DAPK1, DYRK1A, DGKD, PSKH1, INSR, DDR2, ERBB3, LILRB1, FLT4, SOCS3, TEC, PRKCQ, ANKK1, IGKV1-16, CAMKV, NKD2, TRIB3, TSSK2, NFE2L3,
CHUK, INSRR, PXK, SNX6, CAMK2B, EPHA8, ADRB2, PRKCD, ULK4, CDK14, PHKG2, GFRA4, IRAK1, EPHA6, F7, CDKL4, IGHV3-23, SYK, RPS6KL1, MAP3K21, NEK7, MAPK4, CBLC, DDX3X, HNRNPA2B1,
SBK2, SHC3, PRDM12, PHKG1, PTPN11, SIK3, NEBL, FLT1, PDCD1, NLK, CSF1R, MARK2, MYLK4, FGF22, CAMK2D, HUNK, GRK2, PAK3, NEK4, NTRK1, FASLG, LCP2, SMPD3, CD7, IHH
